# ZBED4 (zinc finger BED-type containing 4)

Organism: Homo sapiens
Source: ChEA3 tissue library, colon
Content: genes co-expressed with the factor in samples of this tissue

Co-expressed genes (300):
USP22, NSD2, TCF20, GTF3C1, BLTP2, MAP3K9, SOCS7, TRRAP, SMARCC1, TASOR2, DYNC1H1, EIF3A, NUP153, CNOT1, AHCTF1, MIEF1, CHD4, DHX9, ICE1, SELENOI, TOPBP1, KDM3B, SERBP1, RNF40, GTF3C4,
SNRNP200, LRPPRC, CAPRIN1, PTPN11, MTOR, CRKL, PDS5A, ELP1, CSNK2A1, DCAF1, CKAP5, KDM1A, EIF4G1, DCAF7, MFHAS1, ZNF664, XPO5, RRP1B, CLTC, FAM199X, ZCCHC14, UHMK1, UBN1, BAZ1B, CNOT6,
CDK12, SBNO1, PRPF8, HERC2, ZNF770, UBE2O, LARP4B, TNPO3, NCAPD2, CAMSAP1, PPP1R26, TATDN2P2, ARHGAP35, NIPA1, NOP9, SNRNP48, POLR2B, RANBP2, FOXK2, DDX21, NCAPD3, PDZD8, LMNB2, ADGRL1, SRSF1,
STK35, SUPT16H, RPRD1A, CENPF, ACTG1, LMNB1, ATMIN, RP5-862P8.2, RAD23B, RNMT, RBAK, CBX2, NOMO1, PLEKHA8, NF2, RBM12, AGO1, HNRNPF, TMPO, GSPT1, RC3H2, HDLBP, TGS1, GPI, NUP98,
TAF5, POGK, ZBTB39, TRIM37, MTMR4, UGGT1, BCLAF1, TOMM70, TRIM33, KAT6A, SF3B3, HUWE1, TBC1D16, ARHGAP11A, SS18L1, INO80, MAP3K7, WDCP, TCAF1P1, CHD8, CDCA2, ADNP2, RCC2, POLR1A, SET,
NAA15, FAM168B, AP3D1, HAUS6, ATAD1, IPO7, KIF1B, STARD7, IPO5, CBX5, UBFD1, HMGXB4, KPNB1, QSER1, AGPAT5, PRDM10, GTF2H3, HNRNPU, WDR82, HMGXB3, STRN, LRRC58, NUP50, ZNF146, UBE3C,
DCTN4, FAN1, YEATS2, RTL6, XRN2, NUP160, ATP13A3, MEX3D, AGGF1, KIF21A, QSOX2, KIF14, TFDP1, NSD1, KHDRBS1, SPEN, LARP1, CHAF1A, WAPL, MKI67, DDB1, KLHDC10, EIF4B, DDI2, TPR,
FBXO45, CSNK2A2, PRRC2B, CMTM4, XRCC5, PARP1, GEMIN5, NOP14, EFTUD2, GCN1, NONO, DESI2, ZNF367, TRIM35, COX15, ELAVL1, SMC3, CELF1, FUBP3, CDC42BPB, ZMYM1, ACVR2B, NBPF20, PRC1, RACGAP1,
MAPK1, WDR3, USP7, EIF3C, SND1, OPA1, PGAM5, SLBP, RAD50, PRKDC, ATXN1L, FASN, CAD, ZNF24, SLC7A1, ARHGAP39, TOMM20, KIF24, DSP, SON, NCAPG2, BEND3, TMED8, IARS2, EEF2,
YWHAG, PHRF1, DAG1, GMPS, GSK3B, SMARCAD1, RCOR1, SMC1A, ETF1, RP11-598P20.3, LRP6, WDR45B, CPD, PCNT, XPO7, GPR180, ANKRD61, NUP188, NUP205, LARS2, PRR14L, KHSRP, RFC1, INCENP, OSBP,
MED13, INTS2, OTUD3, AGAP1, CDYL, THRAP3, INTS7, RBM15B, EXOC8, PLXNA1, PPAT, HNRNPA1, UTP18, JPH1, LARP4, TPX2, ALKBH5, MCM2, LETM1, DCLRE1A, NAA50, USP1, NAT10, NCBP1, KIF11,
HECTD1, HNRNPR, GEMIN4, SMARCA4, PRKAR2A, UBQLN1, XPO1, CCNF, SLC38A1, G3BP2, YME1L1, ZNF317, SMC5, RRN3, IARS1, MCTS2, ZBTB5, CHD7, KMT5A, STIL, EXOC5, SSRP1, TRIP12, CDCA4, TNPO1
